Transcription factor: ZNF235 (zinc finger protein 235)
Species: Homo sapiens
Database: ChEA3 tissue library, prostate
Content: genes co-expressed with the factor in samples of this tissue

Co-expressed genes (300):
SHPRH, PHC3, CC2D2A, N4BP2L2, GCC2, ARID1B, ZNF233, ZNF587B, ZFP14, NKTR, POU5F2, AC092881.1, ZNF224, LRP2BP, MBD5, FARP1, SMAD2, NOTCH2NLA, ZNF814, ZNF587, ZNF841, ANKRD44, ZNF493, ARL17B, GK5,
AMN1, INO80D, ZBTB20, PAPPA, ZNF559-ZNF177, ABCA5, CARD8, TXLNGY, TVP23C, LONRF2, CFLAR, HOOK3, PDE6A, LRRTM2, CD302, DPY19L3, USP34, LHFPL5, ZNF577, SMG1, PLA2R1, RP11-274B21.1, PIAS2, ZNF283, UTRN,
TIGD1, TTC3, PLEKHA5, RP11-226E21.4, AGO3, ZNF562, SPATA6L, CPLANE1, EFCAB13, LPP, TAS2R30, ZNF333, PFN1P2, FBXL20, ABI2, PARP8, HLA-DQA1, LRRN3, MDM4, HSPD1P11, ANKRD36, CCDC125, ATAD2B, PBOV1, ABCA9,
BLTP1, WDR27, MYO9A, POC1B, RP11-1023L17.1, FAM47E, RORA, MPDZ, ARHGEF38, MPV17L, TET2, UBN2, NEDD4, GOLGB1, RP11-437B10.1, KANSL1L, TAB3, BRWD1, INTS6, NPIPB4, ZNF891, GOLGA4, ZNF667, SLC25A27, THADA,
MFSD1P1, ZNF552, ZNF708, GPATCH2L, PIKFYVE, FAM241A, AKR1B15, ERVW-1, DNAH7, AL136097.1, NHLRC2, RP11-188C12.2, FAM13C, B4GALNT2, RASGRP1, RGPD5, MED28, RGPD6, ZNF483, PDE7A, RP11-225N10.3, AC074141.3, SMG1P7, ZNF33A, ATXN3,
DDHD1, AC009060.1, TEX9, ZNF528, TNRC6B, ZNF280D, USF3, PREX2, ZNF417, RP11-9J18.1, BAZ2B, NME9, NOPCHAP1, CFAP44, LRCH3, RP11-124L9.2, SMG1P1, ELK4, PXYLP1, ZNF37BP, CATSPER2, DDX17, REV3L, AP000769.1, ESRRG,
EFHC1, KIAA0825, CSPG4P12, ZNF621, NPHP3, ZMAT1, ZNF227, ZNF418, DIP2C-AS1, CCSER1, TPH2, CARINH, ABCA6, AC073333.1, BIRC6, GOLGA2P5, ZNF790, ZNF780B, REL, ZNF586, AL596220.1, AAK1, ENOSF1, AKAP19, AC006116.20,
RBM47, DYNAP, SECISBP2, FGF13, KATNAL2, ZNF875, SPDYA, PHACTR2, NFIB, ZNF439, ZNF782, RP11-474L11.5, UNC5C, ACSM2A, IGSF6, TSHZ2, CEP43, ABRAXAS1, ARL17A, CA5B, RFX3, ELF2, ASPA, ZNF431, FAM221A,
SPATA31G1, STAG3, CFAP70, PCCA, ATP8A1, ALG11, HYCC2, KLF8, MCM9, NSUN7, FAM227A, FRMD4A, MYSM1, TCAF2, BRAF, PSMD10P1, LRRC37A3, RALGAPA1, UNC80, CACNB2, PARP11, ZNF704, AHI1, ZNF37A, SPICE1,
APOL4, ZNF721, PSMG4, ZNF226, SPDYE10, TBCK, HELB, GPR22, C8orf34, KALRN, ANKLE1, ZNF26, SPDYE16, AC024560.3, C12orf76, AFF1, ZBTB37, CRYBG3, RASGEF1B, PPP1R9A, AL023806.1, OLA1P3, ZKSCAN1, ZNF432, FSIP2,
ZNF507, MLYCD, ARIH1, ATM, ZSCAN30, L3MBTL1, MACF1, CCDC171, ODF2L, ZNF141, RAB3IP, ALMS1, MON2, ATXN7, PCDHGA6, DDX3P1, NBEA, CYB5R4, RP11-393I2.2, OMG, F2RL2, ZNF470, SMG1P3, ATXN1, ITPR2,
MAGI2, ZNF568, ZNF33B, ZNF264, DLGAP1, CLN5, VPS13C, EFCAB6, MRTFB, SYNJ2BP, ZNF407, RYR3, ATF7IP, SPDYE5, ZNF506, SMAD4, CECR2, RUFY2, KYNU, DMAC2L, SLFN12L, WDPCP, BMS1P1, PCDHGA8, ZNF846
